regulation of circadian sleep/wake cycle
Danio rerio, ZFIN single-gene phenotypes, by affected structure or process

Any process that modulates the frequency, rate or extent of the circadian sleep/wake cycle.

Identifier: GO:0042749
Parent terms: is a regulation of circadian rhythm; is a regulation of behavior
Regulates: regulates circadian sleep/wake cycle
Child terms with annotated genes: regulation of circadian sleep/wake cycle, sleep (1)
Aspect: biological process

Genes whose perturbation gives this phenotype (1):
- pigq (phosphatidylinositol glycan anchor biosynthesis, class Q): (disrupted) AB/TL + CRISPR1-pigq ZDB-PUB-230107-6

Further genes annotated to more specific terms (1):
kcnh4a
